Factor: EHMT2 (euchromatic histone lysine methyltransferase 2)
Species: Homo sapiens
Database: ChIP-Atlas target genes
Method: ChIP-seq peaks within 1 kb of the transcription start site, averaged over public experiments; at most 1,000 genes are listed

Genes ranked by mean peak score (1000):
NPAS4, HTR5A, XKR7, IQSEC3, CPLX2, RAB37, SNAP25, MTRNR2L8, MTRNR2L2, BARHL1, INSM2, HPCA, L1CAM, CYB5R4, GLRA1, CELSR3, SLC39A3, XKR6, EPHA10, PDE4C, NR3C1, SRRM3, TPH2, SVOP, MPZL3,
KCNB1, GDAP1, RPF1, AP3B2, PDE1C, ALKBH3, SPATC1L, IMPACT, MARCHF4, CHGB, SST, MAPK8IP2, VGF, TMEM181, CACNG3, NEUROD4, SCG3, ADCYAP1, SLC8A2, PTPRN, NOP53, TPRKB, SCGN, GPR158, CPNE4,
RGPD2, RGPD1, KCNH6, SYT14, NPPB, COX16, SNRPB2, CLVS1, SCAMP5, TRPC7, CDH23, CRH, NSG2, LHFPL5, TRAF1, CHRNB2, ZNF518A, CALB1, HES3, OPRM1, OGDHL, CCDC71L, GJA10, SEZ6, TSEN54,
CASKIN2, CELF6, HIBADH, NRSN1, CPNE9, CHRM4, CCZ1B, DNAJC6, CCDC92B, VSTM2L, UNC80, PCSK1, ANK1, GDAP1L1, SESN1, DRD2, YIF1A, RUNDC3A, MMP24, MARCHF11, PAQR4, KLHL20, KCNH4, GLRA3, STMN3,
GPR78, S100A8, LRIF1, CPPED1, PABPN1, MTMR9, AK2, ATG9A, ANKZF1, EPHA7, SLC6A5, ANKRD34C, MRTFA, OR1E2, CADPS, CHGA, PKNOX1, LEMD2, USF1, PGBD5, SEZ6L2, ASPHD1, VWC2L, RPS6KC1, ZNF302,
MRPL3, GRM1, CEP15, GRIA2, CYTH2, FBH1, ANKRD16, ZMYM2, NTSR2, KDM4B, RPH3A, SLC12A5, C1orf74, SP2, CTXN2, NMS, KCNK12, HEXA, BDNF, SYT5, MAPK8IP1, CCDC71, GPR155, MANEAL, CELF3,
ACTL6B, CHST8, BCAS2, CTNNBL1, TNR, GABRG2, RAB39A, LSM5, ELMO2, GRM2, SCRT1, RTN2, NGDN, WDR36, TMEM198, CHPF, MINDY3, ATP6V1B2, ZSWIM4, NRBF2, DNMT3A, TMEM160, TRIM67, PHF12, SLITRK1,
DRD3, NPDC1, HTR1A, BSX, RIMS2, CTTNBP2NL, GSX1, OR1E1, CKMT1A, DPP10, SH2B2, SMPD3, ZNF687, COL5A3, GPR6, MYH14, OLFM3, ANKHD1-EIF4EBP3, ANKHD1, CPLX3, CKMT1B, SYNJ1, XPO6, PGGT1B, FRMD5,
CIAO3, PCIF1, RAB3C, STXBP5L, TRAF2, AAR2, MBIP, GLIPR1L2, IFTAP, XKR4, CELF4, ZMYM5, CCAR2, TRPM3, SYP, SETDB2, CAB39L, LZTFL1, RNF187, TTC14, SEC14L5, CIC, UNC13A, PDE4D, CACNG2,
ECSIT, NXPH1, AHR, ACSL6, WDR11, PREPL, CAMKMT, HNRNPL, SLC17A6, WASF3, DIABLO, PPM1E, PPFIA4, NFE2L1, MUL1, PRLHR, RFX1, MAF1, HNRNPLL, CDH15, MRPL16, RBAK-RBAKDN, RBAK, HHATL, CRMP1,
GTF2H2C, TMEM145, CDKL3, THBS4, MTX3, STK38L, RAB5B, HS3ST2, EIF4A1, GTF3C3, SLC35F4, ZNF579, SFSWAP, PRUNE2, FAM163B, GTF2H2C_2, FBLL1, ITGB3BP, EFCAB7, CCDC174, PRMT8, TOM1L2, DRC3, STK17A, ALK,
UNC79, CRADD, BAX, PSD, FBXL15, GATAD2A, ZNF141, OR2Z1, WASHC2C, SYNDIG1L, CEP131, HDGFL2, AGO1, DISP3, TPK1, MARCHF8, ORC2, WASHC2A, MRPS23, SIKE1, SEC22B, CNTNAP5, NUF2, ZNF830, CCT6B,
OGDH, SCRT2, CABP1, NEURL2, CTSA, RMND1, DCPH1, PAXBP1, LDAH, UBE4A, BRAF, MACO1, HRH3, TBC1D19, KDM3A, AMDHD2, LAMP1, FAM237A, SYN1, OXA1L, CHFR, CGGBP1, UBLCP1, SBNO1, TM9SF4,
STX16, CRK, APPL2, SHLD1, NUDCD3, FGF12, SLC25A13, SLC25A46, DAXX, EVI5L, ENSA, VIP, C15orf40, SCHIP1, EAPP, SNF8, CSDE1, PEX5L, KCNC2, CLCN7, CASP8, SLC41A1, TOM1, IPO13, H2AZ2,
WDR48, SCN11A, LGR6, NAPEPLD, PPFIA3, CSTF2T, C19orf73, INAFM2, SRRM4, FBXO38, TMCO1, RNF19B, NAPA, VPS33A, KAT6B, TSLIG3B, DMAP1, IGF2R, DDX1, CEP350, SYT4, SENP1, PFKM, BNIP3L, AP5Z1,
HYCC1, KAT5, SMIM10L1, PRH1-TAS2R14, ZNF391, COMMD9, ZRANB2, UCKL1, ATP5MC3, POLR2M, ALG10B, ZNF655, RBM45, GTPBP6, KAT7, KCNH8, GTF2H2, RAB11B, FLAD1, LRCH4, FBXO24, DCAF7, KLHL12, NXT2, SLC25A42,
DRG2, IFT56, ZNF654, GRIN1, BCAS3, ZNF564, SCG2, TCERG1, COMMD2, CPLX1, DHDDS, MAD2L1BP, EXOSC3, LRIT2, DNER, MTR, ERCC1, RRAGC, SSBP1, RPS14, TMEM43, METTL2A, CHCHD4, POGZ, ZSWIM3,
ACOT8, FRYL, UTP23, TSR3, GNPTG, BLOC1S1, MYH10, RAMAC, PCSK2, MCOLN1, NLK, CSNK2A1, DNM2, ZNF595, PEX3, ADAT2, RRBP1, MED23, ACTR3B, TRIM9, PXMP4, MTRNR2L9, HACD2, MFSD1, BICDL1,
SP1, CYP4F11, STT3A, PPM1B, MFF, NUP214, TOP3B, PLCH2, SPTBN4, DPYSL4, MRPL33, IVD, CCDC124, USP30, ZNF2, MRPL44, DRAP1, C11orf68, USP36, RPS7, HECA, KHSRP, ATP6V1G1, ATP5MC2, TCF3,
TRMO, MALSU1, CA10, ZNF12, ZNF507, UBE2Q1, UQCRH, POLR2J3, NR1H3, MAP3K13, LRRC41, FRA10AC1, ACP2, HUS1, TMEM222, MAP1LC3B, FBXO31, KRR1, USP15, GUCY1A2, STAU1, NFATC2IP, PEPD, NUP35, TRIP4,
TEX14, RAD51C, ACYP2, UBXN4, PGAP3, ERBB2, NXT1, PIGC, TMEM179, OSBPL2, WASHC5, NSMCE2, ZNF484, RUVBL1, ZNF18, CARMIL3, SKAP2, UMPS, ATP6V0D1, AKAIN1, ZNF691, ZNF335, PHYHIPL, ZNF644, ETAA1,
LRRC37A3, MSANTD4, RAB6A, MTERF1, YARS1, S100PBP, CYB5A, TRDMT1, SLC25A3, RELL2, SDHAF3, OSBP, CDK4, TMEM121B, N4BP1, GFM1, PODNL1, DCAF15, NELL2, ZNF264, UBE2G1, FSTL5, BEX1, MAP3K3, SUPT7L,
SLC4A1AP, FAM32A, MRPS33, ZFC3H1, THAP2, MTF2, SCYL3, PSMF1, GORAB, TCEA2, NYAP2, RWDD1, PITX2, FANCL, HYAL2, RIMOC1, TEX19, CNRIP1, ATP5MF-PTCD1, ATP5MF, NTPCR, FANCD2, UBE2S, AGTRAP, TK1,
RBSN, MTHFR, CYCS, CLCN6, SPATA2, EDC3, COMMD4, CBX5, BMS1, TANGO6, RRM1, MTBP, MRPL13, SNX8, NBPF1, SLC71A3P, FYRD1, SLC35E2B, ZNF718, RAB3A, FMC1-LUC7L2, ARFGEF2, TAF1A, GID4, ATPAF2,
ZMYM4, TLE1, RAD51AP2, TTC4, REXO4, SSNA1, ANAPC2, SLC25A25, NAIF1, DDX18, HNRNPA1, SPNS1, TMEM218, VTA1, NMBR, PSMD6, BOD1L1, RAB14, GSN, CACNA1B, PIGBOS1, PIGB, FBXL18, OBSL1, INHA,
MRPL52, CHCHD2, JOSD2, ASAH2B, MKS1, COX7A2, KCNS2, ZMYM3, STX18, AMER3, ZNF300, PSMC1, MAMSTR, KIF5C, RXFP3, CHMP4B, ISOC2, ACAP2, RTTN, OTOA, SEC31A, GBA1, NRL, DDX56, DYNLRB2,
LUC7L2, SNRPE, ZNF197, GET4, EED, RNF7, ZSCAN32, ZNF174, RRP15, CWC22, RAD9A, PLA2G4C, TMBIM4, MRPL48, COPS7B, PUS3, DDX25, STXBP3, MFAP3, FAM114A2, ZNF200, THUMPD3, SF3A3, POT1, SLC35E2A,
TMEM242, PDSS1, RARS1, OPA1, PLEKHM3, ATP6V1C1, TBC1D30, GNS, DISP2, ATR, SURF6, ZSCAN20, PPP3CA, FMC1, ABHD2, CDC16, THAP9, PCLO, CRYBB2, C12orf43, PNPLA6, PDE4A, ATL1, UBE3B, GTPBP10,
EPB41L5, SLC44A1, SEC11C, DCP1A, SPDYE14, SPDYE10, PSMD9, HPD, EIF2D, YTHDF3, HIP1, CDK5RAP2, UBAC1, SIM1, SMIM12, SCRN3, CIRSR, NAGPA, ADO, FAM131A, OXSR1, TVP23B, ARL14EP, WDR7, HAUS5,
MXD4, SLC39A9, ERH, TDRD7, TACO1, SLC25A21, BSN, BRF2, TFCP2, ZNF585A, ATP5F1B, RBM4B, BRD3OS, CASZ1, CPEB4, SPTLC1, SEC13, WDR24, ALG10, PRMT1, MRPL39, SS18, FAM76A, NOC4L, DVL2,
DDX51, SRFBP1, CABLES2, SGO2, FARSA, NUMB, DCAF10, GPAM, CTR9, NAXD, SMG7, RMDN2, RMC1, IFT70A, UHMK1, PARL, THRAP3, KCNC1, C18orf21, PAF1, MPRIP, ZSWIM9, LIG1, ZSCAN30, STX5,
TRAK1, ERCC6L2, POMZP3, COA6, PPIL1, PKNOX2, ARB2A, ANKRD13B, TNRC6A, VPS26A, TBC1D14, SPAG4, RETREG2, CNPPD1, DARS1, TSSK6, RPN2, NDUFA13, MROH8, AGK, TOR1AIP1, UMAD1, RBBP5, PTCD1, CPSF4,
GOPC, SLC24A1, INTS14, TIGD3, ZNF441, HBS1L, FASTKD4, FEM1B, SOCS5, CCZ1, ORMDL3, MYH9, ARID3A, TTC13, MTMR14, TRIM68, EIF3M, SYPL1, MKRN2, PPP1R12C, AKIRIN1, HBP1, ZMPSTE24, REST, COG2,
KCTD18, PPT1, ZER1, CMSS1, ATXN7L2, GDI2, POR, VPS37B, PYROXD1, MNAT1, MYO1A, TRIM4, SMG8, ZSWIM7, TTC19, SUMF1, RLF, CAND1, SLC38A7, ATP5F1E, PNPLA4, UGP2, DCAF11, ZNF555, LEMD3,
KMT5C, NDUFB7, ZNF77, ZNF626, COIL, WASF1, SS18L1, PSMA7, CDC40, C10orf88, EIF1, GARS1, SELENOK, RTEL1, TRAK2, STRADB, ZDHHC6, VTI1A, NUDT18, GOLGA7B, ZNF684, ACYP1, METTL6, EAF1, TMEM131,
PPIG, ZNF23, ZNG1E, BAIAP2L2, ZNF180, TATDN3, PLPBP, NSL1, MTRNR2L10, RSPH3, PXMP2, POLE, TTC32, NABP2, TRNAU1AP, MMADHC, LMTK2, ERI1, IQCH, AAGAB, JOSD1, ZBTB45, KDM4D, HCN3, GOSR2,
CWC15, TBX6, OCIAD1, WFDC3, MRPL27, EME1, DNTTIP1, SPPL3, MAGOH, TCF4, SLC35A5, ATG3, ANKRD13A, NKAP, RIMKLA, TOMM40, PNISR, SEM1, MRPL45, WRN, SIK1B, SIK1, YAE1, TTC23, LRRC28,
EIF3F, TPGS1, NME7, BLZF1, MPHOSPH10, MCEE, TYW3, CRYZ, TSLIG2, AARS2, CCDC59, PCCB, VSX1, PLD3, C19orf47, ZC3HC1, TMEM116, ERP29, MED10, EMD, SNX15, SCN2A, TTLL11, MYSM1, MVK,
VDAC3, DYNC2I1, TPT1, RNF6, KIF17, WBP1L, MORF4L1, PMPCB, P4HA1, SUPT5H, SPG11, EIF2B3, MRPS22, BAZ2A, USP22, STAM2, SCN3B, ETFBKMT, PRKCSH, MED30, ODAD3, ATP5MC1, SEC14L1, CCDC126, HEMK2,
GALNT11, UBAP2L, RBM28, PRKCI, LTAP1, RAB3GAP2, MAP2K1, PPP1R13L, POLR1G, ERI3, AGBL3, HTT, FBXW5, DPY19L4, C8G, IDH3B, PPP2R5A, ARMC8, ADAR, FITM2, PLEKHA8, KANSL1, ESYT2, RTF2, NCOA3
